# Rho protein signal transduction

Organism: Macaca mulatta
Source: Gene Ontology annotations
Aspect: biological process
Evidence codes: IBA biological aspect of ancestor; IEA electronic annotation; ISS sequence or structural similarity

An intracellular signaling cassette in which a small monomeric GTPase of the Rho subfamily relays a signal.

Genes annotated directly (1):
- ADGRG1 (adhesion G protein-coupled receptor G1): involved in, IEA; ISS

Genes annotated directly: involved in, IEA (18):
- AGTR1 (angiotensin II receptor type 1)
- ARHGEF11 (Rho guanine nucleotide exchange factor 11)
- ARHGEF12 (Rho guanine nucleotide exchange factor 12)
- CDH13 (cadherin 13)
- COL1A2 (collagen type I alpha 2 chain)
- F6PM91
- GNA13 (G protein subunit alpha 13)
- LRRK2 (leucine rich repeat kinase 2)
- MYO9B (myosin IXB)
- PDPN (podoplanin)
- PHACTR4 (phosphatase and actin regulator 4)
- PIN1 (peptidylprolyl cis/trans isomerase, NIMA-interacting 1)
- RHOA (ras homolog family member A)
- RHOT1 (ras homolog family member T1)
- RHOT2 (ras homolog family member T2)
- RIPOR1 (RHO family interacting cell polarization regulator 1)
- RTKN (rhotekin)
- TAX1BP3 (Tax1 binding protein 3)

Genes annotated directly: involved in, IBA; IEA (8):
- A0A5F8AKZ2
- GNA12 (G protein subunit alpha 12)
- NGFR (nerve growth factor receptor)
- EPS8L1 (EPS8 signaling adaptor L1)
- CTNNAL1 (catenin alpha like 1)
- ARHGDIB (Rho GDP dissociation inhibitor beta)
- ROCK2 (Rho associated coiled-coil containing protein kinase 2)
- EPS8L2 (EPS8 signaling adaptor L2)

Genes annotated directly: involved in, IEA; IBA (4):
ARHGDIA, ARHGDIG, EPS8, ROCK1

Genes annotated directly: involved in, IBA (11):
- ARHGAP35 (Rho GTPase activating protein 35)
- ARHGAP5 (Rho GTPase activating protein 5)
- C7H15orf62 (chromosome 7 C15orf62 homolog)
- CDC42EP1 (CDC42 effector protein 1)
- CDC42EP3 (CDC42 effector protein 3)
- CDC42EP4 (CDC42 effector protein 4)
- DEF6 (DEF6 guanine nucleotide exchange factor)
- EPS8L3 (EPS8 signaling adaptor L3)
- PLEKHD1 (pleckstrin homology and coiled-coil domain containing D1)
- RACGAP1 (Rac GTPase activating protein 1)
- SWAP70 (switching B cell complex subunit SWAP70)

Further genes annotated to more specific terms (1):
WAS

Identifier: GO:0007266
Synonyms: Rho mediated signal transduction
Parent terms: is a small GTPase-mediated signal transduction
Child terms with annotated genes: Cdc42 protein signal transduction (1)
